Phenotype: Discrete 2 to 5-mm hyper- and hypopigmented macules
Species: Homo sapiens
Database: Human Phenotype Ontology gene annotations
Identifier: HP:0007494
Parent terms: is a Hyperpigmented/hypopigmented macules

Genes with this phenotype in their diseases (1):
- KRT5 (keratin 5): epidermolysis bullosa simplex 2F, with mottled pigmentation (OMIM:131960)
